Organism: Homo sapiens
Source: Probes & Drugs

Targets (33):
- ALDH1A1 (aldehyde dehydrogenase 1 family member A1): biochemical pActivity 5.0
- BRD4 (bromodomain containing 4): biochemical pActivity 6.01
- CYP2J2 (cytochrome P450 family 2 subfamily J member 2): biochemical pActivity 5.59
- GABRA1 (gamma-aminobutyric acid type A receptor subunit alpha1): biochemical pActivity 6.3
- GABRA2 (gamma-aminobutyric acid type A receptor subunit alpha2): biochemical pActivity 6.3
- GABRA3 (gamma-aminobutyric acid type A receptor subunit alpha3): biochemical pActivity 6.3
- GABRA4 (gamma-aminobutyric acid type A receptor subunit alpha4): biochemical pActivity 6.3
- GABRA5 (gamma-aminobutyric acid type A receptor subunit alpha5): biochemical pActivity 6.3
- GABRA6 (gamma-aminobutyric acid type A receptor subunit alpha6): biochemical pActivity 6.3
- GABRB1 (gamma-aminobutyric acid type A receptor subunit beta1): biochemical pActivity 6.3
- GABRB2 (gamma-aminobutyric acid type A receptor subunit beta2): biochemical pActivity 6.3
- GABRB3 (gamma-aminobutyric acid type A receptor subunit beta3): biochemical pActivity 6.3
- GABRD (gamma-aminobutyric acid type A receptor subunit delta): biochemical pActivity 6.3
- GABRE (gamma-aminobutyric acid type A receptor subunit epsilon): biochemical pActivity 6.3
- GABRG1 (gamma-aminobutyric acid type A receptor subunit gamma1): biochemical pActivity 6.3
- GABRG2 (gamma-aminobutyric acid type A receptor subunit gamma2): biochemical pActivity 6.3
- GABRG3 (gamma-aminobutyric acid type A receptor subunit gamma3): biochemical pActivity 6.3
- GABRP (gamma-aminobutyric acid type A receptor subunit pi): biochemical pActivity 6.3
- GABRQ (gamma-aminobutyric acid type A receptor subunit theta): biochemical pActivity 6.3
- GYRA: biochemical pActivity 4.73
- GYRB: biochemical pActivity 4.73
- HPGD (15-hydroxyprostaglandin dehydrogenase): biochemical pActivity 5.05
- HSD17B10 (hydroxysteroid 17-beta dehydrogenase 10): biochemical pActivity 4.4
- HTT (huntingtin): biochemical pActivity 5.45
- KDM4E (lysine demethylase 4E): biochemical pActivity 4.8
- LMNA (lamin A/C): biochemical pActivity 5.1
- MDTK: biochemical pActivity 4.01
- NPSR1 (neuropeptide S receptor 1): biochemical pActivity 5.3
- PARC: inhibitor; biochemical pActivity 5.46
- PARE: inhibitor; biochemical pActivity 4.9; drug target
- TOP2A (DNA topoisomerase II alpha): inhibitor
- TOP2B (DNA topoisomerase II beta): inhibitor
- TSHR (thyroid stimulating hormone receptor): biochemical pActivity 4.8

Compound: NORFLOXACIN
